# Highly expressed in Schwann cell

Organism: Mus musculus
Source: miEAA, Cellular miRNAome Highly expressed mature

microRNAs (9):
mmu-miR-222-3p, mmu-let-7f-5p, mmu-miR-22-3p, mmu-miR-100-5p, mmu-miR-92a-3p, mmu-miR-30a-5p, mmu-let-7c-5p, mmu-miR-10a-5p, mmu-miR-21a-5p
